Organism: Homo sapiens
Source: Gene2Phenotype (EMBL-EBI) (part 7 of 12)

Genes, continued:
- MAPKAPK5: MAPKAPK5-related syndrome with synpolydactyly (strong, biallelic autosomal, loss of function) PMID:33442026
- MAPRE2: MAPRE2-related circumferential skin creases, Kunze type (definitive, biallelic autosomal, undetermined) PMID:26637975
- MARK4: MARK4-related neurodevelopmental disorder (limited, monoallelic autosomal, gain of function) PMID:38041405
- MASP1: MASP1-related 3MC syndrome (definitive, biallelic autosomal, loss of function) PMID:17937425
- MAST1: MAST1-related developmental disorder (strong, monoallelic autosomal, undetermined) PMID:30449657
- MAST3: MAST3-related developmental and epileptic encephalopathy (moderate, monoallelic autosomal, gain of function) PMID:34185323
- MAT1A (methionine adenosyltransferase 1A): MAT1A-related methionine adenosyltransferase deficiency (strong, biallelic autosomal, loss of function) PMID:10677294
- MATN3: MATN3-related multiple epiphyseal dysplasia (definitive, monoallelic autosomal, undetermined) PMID:11479597
- MAU2: MAU2-related neurodevelopmental disorder (limited, monoallelic autosomal, loss of function) PMID:32433956
- MBD5: MBD5-related intellectual developmental disorder (strong, monoallelic autosomal, loss of function) PMID:23422940
- MBOAT7: MBOAT7-related intellectual disability accompanied by epilepsy and autistic features (strong, biallelic autosomal, loss of function) PMID:27616480
- MC2R: MC2R-related glucocorticoid deficiency (definitive, biallelic autosomal, loss of function) PMID:12213892
- MCCC1: MCCC1-related 3-methylcrotonyl-CoA carboxylase deficiency (definitive, biallelic autosomal, loss of function) PMID:11170888
- MCCC2: MCCC2-related 3-methylcrotonyl-CoA carboxylase deficiency (definitive, biallelic autosomal, loss of function) PMID:11181649
- MCEE: MCEE-related methylmalonyl-CoA epimerase deficiency (definitive, biallelic autosomal, loss of function) PMID:16697227
- MCOLN1 (mucolipin TRP cation channel 1): MCOLN1-related mucolipidosis IV (definitive, biallelic autosomal, loss of function) PMID:10441585
- MCPH1: MCPH1-related microcephaly primary (definitive, biallelic autosomal, loss of function) PMID:11857108
- MDGA2: MDGA2-related developmental and epileptic encephalopathy with abnormal cranial MRI (moderate, biallelic autosomal, loss of function) PMID:41570816
- MDH2: MDH2-related early-onset severe encephalopathy (strong, biallelic autosomal, loss of function) PMID:27989324
- MECOM: MECOM-related radioulnar synostosis with amegakaryocytic thrombocytopenia (strong, monoallelic autosomal, gain of function) PMID:26581901
- MECP2: MECP2-related Rett syndrome (definitive, monoallelic X heterozygous, loss of function) PMID:10508514; MECP2-related duplication syndrome (definitive, monoallelic X hemizygous, undetermined) PMID:10232754; MECP2-related encephalopathy neonatal severe (definitive, monoallelic X hemizygous, loss of function) PMID:10986043
- MECR: MECR-related childhood-onset dystonia and optic atrophy (strong, biallelic autosomal, loss of function) PMID:27817865
- MED11: MED11-related neurodevelopmental disorder (moderate, biallelic autosomal, undetermined) PMID:36001086
- MED12: MED12-related Opitz-Kaveggia syndrome (definitive, monoallelic X hemizygous, undetermined) PMID:17334363; MED12-related Lujan-Fryns syndrome (definitive, monoallelic X hemizygous, undetermined) PMID:17369503; MED12-related developmental disorder (definitive, monoallelic X heterozygous, loss of function) PMID:33244165
- MED13: MED13-related neurodevelopmental disorder (strong, monoallelic autosomal, loss of function) PMID:29740699
- MED13L: MED13L-related intellectual disability (strong, monoallelic autosomal, loss of function) PMID:23403903
- MED17: MED17-related microcephaly, postnatal progressive, with seizures and brain atrophy (strong, biallelic autosomal, undetermined) PMID:20950787
- MED23 (mediator complex subunit 23): MED23-related intellectual developmental disorder (limited, biallelic autosomal, undetermined) PMID:21868677
- MED25: MED25-related Basel-Vanagaite-Smirin-Yosef syndrome (definitive, biallelic autosomal, undetermined) PMID:25527630
- MED27: MED27-related neurodevelopmental disorder (strong, biallelic autosomal, loss of function) PMID:33443317
- MEF2C: MEF2C-related intellectual developmental disorder, stereotypic movements, epilepsy and/or cerebral malformations (definitive, monoallelic autosomal, loss of function) PMID:19592390
- MEGF10: MEGF10-related myopathy, early-onset, areflexia, respiratory distress, and dysphagia (definitive, biallelic autosomal, loss of function) PMID:17236770
- MEGF8: MEGF8-related Carpenter syndrome (definitive, biallelic autosomal, loss of function) PMID:23063620
- MEIS2: MEIS2-related disorder with cleft palate, cardiac defects, and developmental delay (strong, monoallelic autosomal, loss of function) PMID:22981225
- MEOX1: MEOX1-related Klippel-Feil anomaly (strong, biallelic autosomal, loss of function) PMID:23290072
- MESD: MESD-related osteogenesis imperfecta (strong, biallelic autosomal, loss of function) PMID:31564437
- MESP2: MESP2-related spondylocostal dysostosis (definitive, biallelic autosomal, loss of function) PMID:15122512
- METTL23: METTL23-related intellectual disability (definitive, biallelic autosomal, loss of function) PMID:24501276
- METTL5: METTL5-related intellectual disability and microcephaly (strong, biallelic autosomal, loss of function) PMID:31564433
- MFF: MFF-related encephalopathy due to defective mitochondrial and peroxisomal fission (definitive, biallelic autosomal, loss of function) PMID:22499341
- MFN2 (mitofusin 2): MFN2-related developmental disorder (moderate, monoallelic autosomal, undetermined) PMID:33057194
- MFRP: MFRP-related microphthalmia isolated (definitive, biallelic autosomal, loss of function) PMID:1258954
- MFSD2A: MFSD2A-related primary microcephaly (definitive, biallelic autosomal, undetermined) PMID:26005865
- MFSD8: MFSD8-related neuronal ceroid-lipofuscinosis (definitive, biallelic autosomal, loss of function) PMID:19177532
- MGAT2: MGAT2-related congenital disorder of glycosylation (definitive, biallelic autosomal, loss of function) PMID:11228641
- MGP: MGP-related Keutel syndrome (definitive, biallelic autosomal, loss of function) PMID:15810001
- MIB1: MIB1-related developmental disorder (limited, monoallelic autosomal, loss of function) PMID:30322850
- MICU1 (mitochondrial calcium uptake 1): MICU1-related myopathy with extrapyramidal signs (definitive, biallelic autosomal, loss of function) PMID:24336167
- MID1: MID1-related Opitz GBBB syndrome (definitive, monoallelic X hemizygous, loss of function) PMID:12545276
- MINPP1: MINPP1-related pontocerebellar hypoplasia (strong, biallelic autosomal, loss of function) PMID:33168985
- MIR140: MIR140-related spondyloepiphyseal dysplasia, Nishimura type (moderate, monoallelic autosomal, gain of function) PMID:30804514
- MIR17HG: MIR17HG-related Feingold syndrome (strong, monoallelic autosomal, loss of function) PMID:21892160
- MIR184: MIR184-related keratoconus with cataract (EDICT syndrome) (definitive, monoallelic autosomal, undetermined) PMID:21996275
- MITF: MITF-related Tietz syndrome (definitive, monoallelic autosomal, undetermined) PMID:10851256; MITF-related Waardenburg syndrome (definitive, monoallelic autosomal, loss of function) PMID:7874167; MITF-related coloboma, osteopetrosis, microphthalmia, macrocephaly, albinism, and deafness (COMMAD syndrome) (strong, biallelic autosomal, loss of function) PMID:27889061
- MKKS: MKKS-related McKusick-Kaufman syndrome (definitive, biallelic autosomal, loss of function) PMID:10802661
- MKS1 (MKS transition zone complex subunit 1): MKS1-related Bardet-Biedl syndrome (definitive, biallelic autosomal, loss of function) PMID:16415886
- MLC1 (modulator of VRAC current 1): MLC1-related leukoencephalopathy megalencephalic with subcortical cysts (definitive, biallelic autosomal, loss of function) PMID:11254442
- MLYCD: MLYCD-related malonyl-CoA decarboxylase deficiency (definitive, biallelic autosomal, loss of function) PMID:10455107
- MMAA: MMAA-related methylmalonic aciduria (definitive, biallelic autosomal, loss of function) PMID:12438653
- MMAB: MMAB-related methylmalonic aciduria (definitive, biallelic autosomal, loss of function) PMID:12471062
- MMACHC: MMACHC-related methylmalonic aciduria and homocystinuria, cblC type (definitive, biallelic autosomal, loss of function) PMID:11320193
- MMADHC: MMADHC-related methylmalonic aciduria and homocystinuria, cblD type (definitive, biallelic autosomal, loss of function) PMID:18385497
- MMGT1: MMGT1-related developmental disorder (moderate, monoallelic X hemizygous, undetermined) PMID:33057194
- MMP13: MMP13-related spondyloepimetaphyseal dysplasia, Missouri type (definitive, monoallelic autosomal, undetermined) PMID:19615667; MMP13-related metaphyseal anadysplasia (definitive, biallelic autosomal, undetermined) PMID:19615667
- MMP14 (matrix metallopeptidase 14): MMP14-related Winchester syndrome (limited, biallelic autosomal, undetermined) PMID:22922033
- MMP15: MMP15-related developmental disorder (limited, biallelic autosomal, undetermined) PMID:33875846
- MMP21: MMP21-related heterotaxy (definitive, biallelic autosomal, loss of function) PMID:26429889
- MMS19: MMS19-related dihydropyrimidine dehydrogenase deficiency (limited, biallelic autosomal, undetermined) PMID:38411040
- MMUT: MMUT-related methylmalonic aciduria (definitive, biallelic autosomal, loss of function) PMID:11528502
- MN1: MN1-related  C-terminal truncation syndrome (strong, monoallelic autosomal, gain of function) PMID:31834374; MN1-related neurodevelopmental disorder with or without cleft palate (moderate, monoallelic autosomal, loss of function) PMID:25810350
- MNX1: MNX1-related Currarino syndrome (definitive, monoallelic autosomal, loss of function) PMID:10631160
- MOCS1: MOCS1-related molybdenum cofactor deficiency (definitive, biallelic autosomal, loss of function) PMID:12754701
- MOCS2: MOCS2-related molybdenum cofactor deficiency (definitive, biallelic autosomal, loss of function) PMID:10053004
- MOGS: MOGS-related congenital disorder of glycosylation (strong, biallelic autosomal, undetermined) PMID:10788335
- MORC2: MORC2-related axonal neuropathy and neurodevelopmental disorder (DIGFAN syndrome) (strong, monoallelic autosomal, undetermined) PMID:26497905
- MPC2: MPC2-related metabolic disorder (limited, biallelic autosomal, undetermined) PMID:36417180
- MPDU1: MPDU1-related congenital disorder of glycosylation (definitive, biallelic autosomal, loss of function) PMID:11733556
- MPDZ: MPDZ-related nonsyndromic hydrocephalus (limited, biallelic autosomal, loss of function) PMID:23240096
- MPI: MPI-related congenital disorder of glycosylation (definitive, biallelic autosomal, loss of function) PMID:3080572
- MPLKIP: MPLKIP-related trichothiodystrophy non-photosensitive (definitive, biallelic autosomal, loss of function) PMID:15645389
- MPV17: MPV17-related mitochondrial DNA depletion syndrome (definitive, biallelic autosomal, loss of function) PMID:16582910
- MPZ: MPZ-related neuropathy, congenital hypomyelinating (definitive, monoallelic autosomal, undetermined) PMID:12953275
- MRAS: MRAS-related Noonan syndrome (definitive, monoallelic autosomal, gain of function) PMID:28289718
- MRE11: MRE11-related ataxia telangiectasia-like disorder (definitive, biallelic autosomal, loss of function) PMID:10612394
- MRPL39: MRPL39-related paediatric-onset mitochondrial disorder (moderate, biallelic autosomal, loss of function) PMID:37133451
- MRPS2: MRPS2-related sensorineural hearing loss, hypoglycemia and multiple oxphos complex deficiencies (strong, biallelic autosomal, undetermined) PMID:29576219
- MRPS22: MRPS22-related combined oxidative phosphorylation deficiency (strong, biallelic autosomal, undetermined) PMID:17873122
- MRPS34: MRPS34-related Leigh syndrome with instability of the small mitoribosomal subunit (strong, biallelic autosomal, loss of function) PMID:28777931
- MRTFB: MRTFB-related neurodevelopmental disorder (limited, monoallelic autosomal, gain of function) PMID:37013900
- MSI1 (musashi RNA binding protein 1): MSI1-related microcephaly (limited, biallelic autosomal, undetermined) PMID:28572454
- MSL2: MSL2-related developmental disorder (definitive, monoallelic autosomal, loss of function) PMID:31332282
- MSL3: MSL3-related intellectual developmental disorder (definitive, monoallelic X heterozygous, loss of function) PMID:30224647
- MSX1: MSX1-related cleft lip with or without cleft palate (definitive, monoallelic autosomal, loss of function) PMID:11369996
- MSX2 (msh homeobox 2): MSX2-related enlarged parietal foramina/cranium bifidum (definitive, monoallelic autosomal, loss of function) PMID:10742103; MSX2-related craniosynostosis (definitive, monoallelic autosomal, undetermined) PMID:23949913
- MT-TL1: MT-TL1-related mitochondrial disorder (limited, mitochondrial, undetermined) PMID:34075211
- MT-TP: MT-TP-related MERRF syndrome (definitive, mitochondrial, loss of function) PMID:19273760
- MTF1: MTF1-related intellectual disability (limited, monoallelic autosomal, loss of function)
- MTFMT (mitochondrial methionyl-tRNA formyltransferase): MTFMT-related mitochondrial disease with regression and lactic acidosis (definitive, biallelic autosomal, loss of function) PMID:21907147
- MTHFR: MTHFR-related methylenetetrahydrofolate reductase deficiency (definitive, biallelic autosomal, loss of function) PMID:10679944
- MTM1: MTM1-related myotubular myopathy (definitive, monoallelic X hemizygous, loss of function) PMID:10790201
- MTO1: MTO1-related infantile hypertrophic cardiomyopathy and lactic acidosis (definitive, biallelic autosomal, loss of function) PMID:22608499
- MTOR (mechanistic target of rapamycin kinase): MTOR-related Smith-Kingsmore syndrome (definitive, monoallelic autosomal, undetermined) PMID:23934111
- MTR: MTR-related methylcobalamin deficiency (definitive, biallelic autosomal, loss of function) PMID:12068375
- MTRFR: MTRFR-related combined oxidative phosphorylation deficiency (definitive, biallelic autosomal, loss of function) PMID:20598281
- MTRR: MTRR-related homocystinuria-megaloblastic anemia, cblE type (definitive, biallelic autosomal, loss of function) PMID:12555939
- MTSS2: MTSS2-related syndromic intellectual disability (moderate, monoallelic autosomal, undetermined) PMID:36067766
- MYBPC1: MYBPC1-related arthrogryposis and myopathy (definitive, monoallelic autosomal, undetermined) PMID:20045868; MYBPC1-related lethal congenital contracture syndrome (strong, biallelic autosomal, loss of function) PMID:22610851
- MYCBP2: MYCBP2-related developmental delay with corpus callosum defects (limited, monoallelic autosomal, undetermined) PMID:36200388
- MYCN (MYCN proto-oncogene, bHLH transcription factor): MYCN-related Feingold syndrome (definitive, monoallelic autosomal, loss of function) PMID:15821734
- MYF5: MYF5-related external ophthalmoplegia, rib, and vertebral anomalies (strong, biallelic autosomal, loss of function) PMID:29887215
- MYH10 (myosin heavy chain 10): MYH10-related multiple congenital anomalies (moderate, monoallelic autosomal, dominant negative) PMID:25003005
- MYH11 (myosin heavy chain 11): MYH11-related megacystis-microcolon-intestinal hypoperistalsis syndrome (MMIHS) (moderate, biallelic autosomal, loss of function) PMID:25407000
- MYH3: MYH3-related distal arthrogryposis (definitive, monoallelic autosomal, undetermined) PMID:16642020; MYH3-related spondylocarpotarsal synostosis syndrome (strong, biallelic autosomal, loss of function) PMID:29805041
- MYH6 (myosin heavy chain 6): MYH6-related atrial septal defect with or without hypoplastic left heart syndrome (moderate, monoallelic autosomal, undetermined) PMID:15735645
- MYH8: MYH8-related Carney complex variant (refuted, monoallelic autosomal, undetermined) PMID:15282353; MYH8-related Trismus-pseudocamptodactyly syndrome (strong, monoallelic autosomal, loss of function) PMID:17041932
- MYH9: MYH9-related macrothrombocytopenia and granulocyte inclusions with or without nephritis or sensorineural hearing loss (definitive, monoallelic autosomal, loss of function) PMID:10973259
- MYL1: MYL1-related myopathy, congenital, with fast-twitch (type II) fiber atrophy (moderate, biallelic autosomal, loss of function) PMID:30215711
- MYL11: MYL11-related arthrogryposis, distal (strong, biallelic autosomal, undetermined) PMID:32707087; MYL11-related arthrogryposis, distal (limited, monoallelic autosomal, undetermined) PMID:32707087
- MYLK: MYLK-related megacystis microcolon intestinal hypoperistalsis syndrome (strong, biallelic autosomal, loss of function) PMID:28602422
- MYO18B: MYO18B-related Klippel-Feil syndrome with nemaline myopathy and facial dysmorphism (definitive, biallelic autosomal, loss of function) PMID:25748484
- MYO5A: MYO5A-related Griscelli syndrome (definitive, biallelic autosomal, loss of function) PMID:12148598
- MYO5B: MYO5B-related microvillus inclusion disease (definitive, biallelic autosomal, loss of function) PMID:18724368
- MYO7A: MYO7A-related deafness (definitive, biallelic autosomal, loss of function) PMID:7870171
- MYOCD: MYOCD-related congenital megabladder (strong, biallelic autosomal, loss of function) PMID:31513549
- MYPN: MYPN-related childhood-onset, slowly progressive nemaline myopathy (strong, biallelic autosomal, loss of function) PMID:28017374
- MYRF: MYRF-related pulmonary artery and lung hypoplasia, agonadism, omphalocele, diaphragmatic defects, hypoplastic left heart, and scimitar syndrome (strong, monoallelic autosomal, loss of function) PMID:29446546
- MYSM1: MYSM1-related congenital bone marrow failure (limited, biallelic autosomal, loss of function) PMID:24288411
- MYT1: MYT1-related oculo-auriculo-vertebral spectrum (OAVS) (Goldenhar syndrome) (limited, monoallelic autosomal, loss of function) PMID:27358179
- MYT1L: MYT1L-related intellectual developmental syndrome (definitive, monoallelic autosomal, loss of function) PMID:21990140
- NAA10: NAA10-related syndromic developmental disorder (definitive, monoallelic X, loss of function) PMID:21700266; NAA10-related syndromic microphthalmia (moderate, monoallelic X hemizygous, loss of function) PMID:24431331
- NAA15: NAA15-related congenital heart disease and neurodevelopmental disorder (strong, monoallelic autosomal, loss of function) PMID:23665959
- NAA20: NAA20-related developmental delay and microcephaly (limited, biallelic autosomal, undetermined) PMID:34230638
- NACC1: NACC1-related infantile epilepsy, cataracts, and profound developmental delay (definitive, monoallelic autosomal, gain of function) PMID:28132692
- NADK2: NADK2-related dienoyl-CoA reductase deficiency with hyperlysinemia (limited, biallelic autosomal, loss of function) PMID:24847004
- NADSYN1: NADSYN1-related congenital NAD deficiency disorder (strong, biallelic autosomal, loss of function) PMID:31883644
- NAE1: NAE1-related neurodevelopmental disorder with intellectual disability, ischiopubic hypoplasia, stress-mediated lymphopenia, and neurodegeneration (moderate, biallelic autosomal, undetermined) PMID:36608681
- NAGA: NAGA-related Kanzaki disease (definitive, biallelic autosomal, loss of function) PMID:11251574
- NAGLU: NAGLU-related mucopolysaccharidosis (definitive, biallelic autosomal, loss of function) PMID:10094189
- NAGS: NAGS-related N-acetylglutamate synthase deficiency (definitive, biallelic autosomal, loss of function) PMID:12594532
- NALCN: NALCN-related congenital contractures of the limbs and face, hypotonia, and developmental delay (definitive, monoallelic autosomal, undetermined) PMID:25683120; NALCN-related hypotonia, infantile, with psychomotor retardation and characteristic facies (definitive, biallelic autosomal, loss of function) PMID:23749988; NALCN-related temporal lobe epilepsy (limited, monoallelic autosomal, undetermined non-loss-of-function) PMID:37046053
- NANS: NANS-related infantile-onset severe developmental delay and skeletal dysplasia (definitive, biallelic autosomal, loss of function) PMID:27213289
- NAPB: NAPB-related neurodevelopmental disorder (definitive, biallelic autosomal, loss of function) PMID:26235277
- NARS1: NARS1-related neurodevelopmental disorder (definitive, biallelic autosomal, loss of function) PMID:32738225; NARS1-related neurodevelopmental disorder (strong, monoallelic autosomal, gain of function) PMID:32738225
- NARS2: NARS2-related oxidative phosphorylation deficiency (definitive, biallelic autosomal, loss of function) PMID:25385316
- NAXD: NAXD-related neurodegenerative disorder exacerbated by febrile illnesses (strong, biallelic autosomal, loss of function) PMID:30576410
- NAXE: NAXE-related lethal neurometabolic disorder of early childhood (strong, biallelic autosomal, loss of function) PMID:27616477
- NBAS: NBAS-related short stature, optic nerve atrophy, Pelger-Huet anomaly and/or infantile liver failure (definitive, biallelic autosomal, loss of function) PMID:20577004
- NBEA (neurobeachin): NBEA-related neurodevelopment disorder with seizures (strong, monoallelic autosomal, loss of function) PMID:30269351
- NBN: NBN-related Nijmegen breakage syndrome (definitive, biallelic autosomal, loss of function) PMID:3802554
- NCAPD2: NCAPD2-related microcephaly with short stature (limited, biallelic autosomal, loss of function) PMID:27737959
- NCAPD3: NCAPD3-related microcephaly with short stature (limited, biallelic autosomal, loss of function) PMID:27737959
- NCAPG2: NCAPG2-related severe neurodevelopmental syndrome (strong, biallelic autosomal, undetermined) PMID:30609410
- NCAPH: NCAPH-related microcephaly (limited, biallelic autosomal, loss of function) PMID:27737959
- NCDN (neurochondrin): NCDN-related neurodevelopmental disorder with seizures (biallelic) (limited, biallelic autosomal, undetermined) PMID:33711248; NCDN-related neurodevelopmental disorder with seizures (monoallelic) (strong, monoallelic autosomal, undetermined) PMID:33711248
- NCKAP1: NCKAP1-related neurodevelopmental disorder (limited, monoallelic autosomal, loss of function) PMID:33157009
- NCOR1: NCOR1-related developmental disorder (limited, monoallelic autosomal, loss of function) PMID:27824329
- NDC1: NDC1-related neurodevelopmental disorder with achalasia, polyneuropathy, and alacrima (triple A-like syndrome) (moderate, biallelic autosomal, loss of function) PMID:39003500
- NDE1: NDE1-related lissencephaly (definitive, biallelic autosomal, loss of function) PMID:21529751
- NDNF: NDNF-related congenital hypogonadotrophic hypogonadism (strong, monoallelic autosomal, loss of function) PMID:31883645
- NDP: NDP-related Norrie disease (definitive, monoallelic X hemizygous, loss of function) PMID:1303264
- NDST1: NDST1-related intellectual disability with or without seizures (moderate, biallelic autosomal, undetermined) PMID:21937992
- NDUFA1: NDUFA1-related mitochondrial respiratory chain complex I deficiency (definitive, monoallelic X hemizygous, loss of function) PMID:17262856
- NDUFA10: NDUFA10-related Leigh syndrome (strong, biallelic autosomal, undetermined) PMID:21150889
- NDUFA12: NDUFA12-related mitochondrial complex I deficiency (definitive, biallelic autosomal, loss of function) PMID:21617257
- NDUFA6: NDUFA6-related early onset isolated mitochondrial complex I deficiency (strong, biallelic autosomal, loss of function) PMID:30245030
- NDUFA8: NDUFA8-related developmental disorder (strong, biallelic autosomal, loss of function) PMID:32385911
- NDUFA9: NDUFA9-related Leigh syndrome (limited, biallelic autosomal, undetermined) PMID:22114105
- NDUFAF2: NDUFAF2-related Leigh syndrome (strong, biallelic autosomal, loss of function) PMID:16200211
- NDUFAF8 (NADH:ubiquinone oxidoreductase complex assembly factor 8): NDUFAF8-related Leigh syndrome (strong, biallelic autosomal, loss of function) PMID:31866046
- NDUFB11: NDUFB11-related mitochondrial complex I deficiency (strong, monoallelic X, loss of function) PMID:25772934
- NDUFB3: NDUFB3-related mitochondrial complex I deficiency (definitive, biallelic autosomal, loss of function) PMID:22277967
- NDUFB7: NDUFB7-related lactic acidosis and hypertrophic cardiomyopathy (limited, biallelic autosomal, loss of function) PMID:33502047
- NDUFB8: NDUFB8-related mitochondrial complex I deficiency (strong, biallelic autosomal, loss of function) PMID:29429571
- NDUFS1: NDUFS1-related mitochondrial complex I deficiency (definitive, biallelic autosomal, undetermined)
- NDUFS4 (NADH:ubiquinone oxidoreductase subunit S4): NDUFS4-related Leigh syndrome (definitive, biallelic autosomal, loss of function)
- NDUFS7: NDUFS7-related mitochondrial respiratory chain complex I deficiency (definitive, biallelic autosomal, loss of function) PMID:10330338
- NDUFS8: NDUFS8-related mitochondrial respiratory chain complex I deficiency (definitive, biallelic autosomal, loss of function) PMID:15159508
- NDUFV1: NDUFV1-related mitochondrial complex I deficiency (definitive, biallelic autosomal, loss of function) PMID:10080174
- NDUFV2: NDUFV2-related mitochondrial complex I deficiency, nuclear (moderate, biallelic autosomal, undetermined) PMID:12754703
- NEB: NEB-related typical nemaline myopathy (definitive, biallelic autosomal, loss of function) PMID:10051637
- NECTIN1: NECTIN1-related cleft lip/palate-ectodermal dysplasia syndrome (moderate, biallelic autosomal, loss of function) PMID:10932188
- NECTIN4: NECTIN4-related ectodermal dysplasia-syndactyly syndrome (definitive, biallelic autosomal, loss of function) PMID:1646587
- NEDD4L: NEDD4L-related periventricular nodular heterotopia with intellectual disability, cleft palate, and 2-3 toe syndactyly (strong, monoallelic autosomal, undetermined) PMID:23934111
- NEK1: NEK1-related short rib-polydactyly syndrome (definitive, biallelic autosomal, loss of function) PMID:21211617
- NEK8: NEK8-related nephronophthisis (strong, biallelic autosomal, undetermined) PMID:18199800; NEK8-related renal-hepatic-pancreatic dysplasia (strong, biallelic autosomal, loss of function) PMID:23418306
- NEU1: NEU1-related sialidosis (definitive, biallelic autosomal, loss of function) PMID:10767332
- NEXMIF: NEXMIF-related intellectual disability and epilepsy (hemizygous) (strong, monoallelic X hemizygous, undetermined) PMID:15466006; NEXMIF-related intellectual disability and epilepsy (heterozygous) (strong, monoallelic X heterozygous, loss of function) PMID:26576034
- NF1: NF1-related neurofibromatosis (definitive, monoallelic autosomal, loss of function) PMID:10677298
- NFE2L2: NFE2L2-related leukoencephalopathy, immune deficiency and hypohomocysteinaemia (strong, monoallelic autosomal, gain of function) PMID:29018201
- NFIA (nuclear factor I A): NFIA-related macrocephaly with intellectual disability (strong, monoallelic autosomal, loss of function) PMID:17530927
- NFIB: NFIB-related macrocephaly, acquired, with impaired intellectual development (strong, monoallelic autosomal, loss of function) PMID:30388402
- NFIX: NFIX-related Marshall-Smith syndrome (definitive, monoallelic autosomal, loss of function) PMID:20673863
- NFU1: NFU1-related multiple mitochondrial dysfunctions syndrome (definitive, biallelic autosomal, loss of function) PMID:11156534
- NGLY1: NGLY1-related congenital disorder of deglycosylation (definitive, biallelic autosomal, loss of function) PMID:24651605
- NHLRC2: NHLRC2-related fibrosis, neurodegeneration, and cerebral angiomatosis (definitive, biallelic autosomal, undetermined) PMID:29423877
- NHP2: NHP2-related dyskeratosis congenita (moderate, biallelic autosomal, loss of function) PMID:18523010
- NHS: NHS-related Nance-Horan syndrome (definitive, monoallelic X hemizygous, loss of function) PMID:11836358
- NIPBL: NIPBL-related Cornelia de Lange syndrome (definitive, monoallelic autosomal, loss of function) PMID:11391654
- NKAP: NKAP-related marfanoid habitus and cognitive impairment (strong, monoallelic X hemizygous, undetermined) PMID:31587868
- NKX2-1: NKX2-1-related choreoathetosis, hypothyroidism, and neonatal respiratory distress (definitive, monoallelic autosomal, loss of function) PMID:15289765
- NKX2-5: NKX2-5-related atrial septal defect with atrioventricular conduction defects (definitive, monoallelic autosomal, loss of function) PMID:14607454; NKX2-5-related tetralogy of Fallot (definitive, monoallelic autosomal, undetermined) PMID:11714651; NKX2-5-related congenital hypothyroidism non-goitrous (definitive, monoallelic autosomal, dominant negative) PMID:16418214
- NKX3-2 (NK3 homeobox 2): NKX3-2-related spondylo-megaepiphyseal-metaphyseal dysplasia (definitive, biallelic autosomal, loss of function) PMID:20004766
- NKX6-2: NKX6-2-related progressive spastic ataxia and hypomyelination (strong, biallelic autosomal, loss of function) PMID:28575651
- NLGN3 (neuroligin 3): NLGN3-related autism spectrum disorders (strong, monoallelic X hemizygous, loss of function) PMID:12669065
- NLGN4X: NLGN4X-related autism and intellectual disability (strong, monoallelic X heterozygous, loss of function) PMID:12669065
- NMNAT1: NMNAT1-related Leber congenital amaurosis (definitive, biallelic autosomal, loss of function) PMID:12734549
- NODAL: NODAL-related heterotaxy syndrome (definitive, monoallelic autosomal, loss of function) PMID:19064609
- NOG: NOG-related-symphalangism spectrum disorder (definitive, monoallelic autosomal, loss of function) PMID:10069712
- NONO: NONO-related syndromic intellectual disability (strong, monoallelic X hemizygous, loss of function) PMID:26571461
- NOP10: NOP10-related dyskeratosis congenita (moderate, biallelic autosomal, loss of function) PMID:17507419
- NOTCH1: NOTCH1-related Adams Oliver syndrome with or without LV outflow tract obstruction (definitive, monoallelic autosomal, loss of function) PMID:16025100
- NOTCH2: NOTCH2-related Hajdu-Cheney syndrome (definitive, monoallelic autosomal, gain of function) PMID:21378985
- NOTCH3: NOTCH3-related infantile myofibromatosis (limited, monoallelic autosomal, gain of function) PMID:23731542
- NOVA2: NOVA2-related neurodevelopmental disorder (strong, monoallelic autosomal, undetermined) PMID:32197073
- NPC1 (NPC intracellular cholesterol transporter 1): NPC1-related Niemann-Pick disease (definitive, biallelic autosomal, loss of function) PMID:10480349
- NPC2 (NPC intracellular cholesterol transporter 2): NPC2-related Niemann-Pick disease (definitive, biallelic autosomal, loss of function) PMID:11125141
- NPHP1: NPHP1-related nephronophthisis (definitive, biallelic autosomal, loss of function) PMID:10839884
- NPHP3: NPHP3-related nephronophthisis (definitive, biallelic autosomal, loss of function) PMID:12872122
- NPHP4: NPHP4-related nephronophthisis (definitive, biallelic autosomal, loss of function) PMID:12244321

Panel: G2P DD panel
